# Modoc virus non-structural protein 3

Organism: Homo sapiens
Source: Enrichr library Virus-Host PPI P-HIPSTer 2020
Set type: human proteins that interact, or are predicted to interact, with a virus or viral protein
Resource: http://phipster.org/

Genes (73):
ABL1 AMBP AP2A1 APLP2 APP ARHGEF4 ARRB2 ATM ATN1 BAG3 BRCA1 CD8A COL28A1 COL6A3 COL7A1 CRK CSNK1E CSNK2A1 CTNNB1 CUL1 DDX18 DDX3X DDX5 EGFR ELAVL1
EP300 EPPIN ESR1 EZR FN1 GRB2 H3-3A HSPA4 JAK2 MAGOH MSN NDUFA9 NPM1 PAICS PAPLN PFAS PSMD4 RAD23B RPS2 SFN SIRT1 SMARCA5 SPINT1 SPINT2 SPINT3
SPINT4 SQSTM1 SRC STAT1 STAT3 SUMO2 SYK TFPI TFPI2 TNFRSF1A TRIM28 UBC UBD VCP WFDC8 WFIKKN1 WFIKKN2 YWHAB YWHAE YWHAG YWHAH YWHAQ YWHAZ
